Organism: Arabidopsis thaliana
Source: Gene Ontology annotations
Aspect: cellular component
Evidence codes: IBA biological aspect of ancestor

Genes annotated directly (2):
- EMB2762 (CCAAT-binding factor): part of, IBA
- AT1G69070 (nucleolar-like protein): part of, IBA

GO term: Noc4p-Nop14p complex
A heterodimer associated with precursors of the eukaryotic small ribosomal subunit, including the 90S preribosome; involved in small subunit biogenesis.
Identifier: GO:0030692
Synonyms: Nop7 complex; Nop7 subcomplex
Parent terms: is a Noc complex; part of 90S preribosome; part of preribosome, small subunit precursor
